# cell-cell adhesion mediator activity

Organism: Mus musculus
Source: Gene Ontology annotations
Aspect: molecular function
Evidence codes: IBA biological aspect of ancestor; IDA direct assay; IEA electronic annotation; IMP mutant phenotype; ISO sequence orthology

The binding by a cell-adhesion protein on the cell surface to an extracellular component of a different cell, to mediate adhesion of the cell to another cell.

Genes annotated directly (13):
- Plxnb3 (plexin B3): enables, IEA; ISO
- Cdh5 (cadherin 5): enables, IDA (part of cell migration involved in sprouting angiogenesis; occurs in endothelial cell; occurs in adherens junction) PMID:33972531
- Cd200 (CD200 molecule): enables, IEA; IBA
- Cdh1 (cadherin 1): enables, ISO
- Cd200l2 (CD200 molecule like 2): enables, IEA
- Sirpa (signal-regulatory protein alpha): enables, ISO
- Ninj1 (ninjurin 1): enables, IMP PMID:25766274; IBA
- Ntng1 (netrin G1): enables, IEA; ISO
- Clstn3 (calsyntenin 3): enables, IDA PMID:24094106; IDA PMID:32434929; IBA; ISO
- Ctnnd1 (catenin delta 1): enables, IDA (part of cell migration involved in sprouting angiogenesis; occurs in endothelial cell; occurs in adherens junction; has input Cdh5; directly negatively regulates cell-cell adhesion mediator activity) PMID:33972531
- Cd47 (CD47 antigen (Rh-related antigen, integrin-associated signal transducer)): enables, ISO
- Cd200l1 (CD200 molecule like 1): enables, IEA; IBA
- Igsf9 (immunoglobulin superfamily, member 9): enables, IDA PMID:24647940

Genes annotated directly: enables, IBA (22):
- Clstn1 (calsyntenin 1)
- Emb (embigin)
- Nptn (neuroplastin)
- Lrrc4b (leucine rich repeat containing 4B)
- Nfasc (neurofascin)
- Clstn2 (calsyntenin 2)
- Cldn6 (claudin 6)
- Lrrc4 (leucine rich repeat containing 4)
- Dscam (DS cell adhesion molecule)
- Dscaml1 (DS cell adhesion molecule like 1)
- Prtg (protogenin)
- Mypn (myopalladin)
- Nexn (nexilin)
- Cntn5 (contactin 5)
- Cntn6 (contactin 6)
- Nrcam (neuronal cell adhesion molecule)
- Ninj2 (ninjurin 2)
- Cntn1 (contactin 1)
- Bsg (basigin)
- Myot (myotilin)
- Cntn2 (contactin 2)
- Cldn9 (claudin 9)

Genes annotated directly: enables, IBA; IEA; ISO (5):
Esam, Cldn19, Jam3, Lrrc4c, Cldn3

Further genes annotated to more specific terms (8):
Epcam Cxadr Gldn Ppp1ca Izumo1 Cdh9 Cttn Cd200r1

Identifier: GO:0098632
Synonyms: cell-cell adhesion molecule; protein binding involved in cell-cell adhesion
Parent terms: is a cell adhesion mediator activity
Child terms with annotated genes: protein binding involved in heterotypic cell-cell adhesion (9); cadherin binding involved in cell-cell adhesion (4)
